Organism: Schizosaccharomyces pombe
Source: Gene Ontology annotations
Aspect: molecular function
Evidence codes: IBA biological aspect of ancestor

Genes annotated directly (1):
- dgc1: enables, IBA

GO term: D-glutamate cyclase activity
Catalysis of the reaction: D-glutamate = 5-oxo-D-proline + H2O.
Identifier: GO:0047820
Parent terms: is a cyclase activity; is a hydro-lyase activity
